# Hyaluronan biosynthesis and export

Organism: Homo sapiens
Source: miEAA, miRPathDB Reactome mature

microRNAs (1):
- hsa-miR-188-5p
